establishment of tissue polarity
Mus musculus, Gene Ontology annotations

Coordinated organization of groups of cells in a tissue, such that they all orient to similar coordinates.

Identifier: GO:0007164
Parent terms: is a anatomical structure morphogenesis
Child terms with annotated genes: establishment of planar polarity (29)
Aspect: biological process
Evidence codes: ISO sequence orthology

Genes annotated directly (1):
- Hnf4a (hepatic nuclear factor 4, alpha): involved in, ISO

Further genes annotated to more specific terms (29):
- Dlg3 (discs large MAGUK scaffold protein 3)
- Wnt9b (WNT family member 9B)
- Brsk1 (BR serine/threonine kinase 1)
- Brsk2 (BR serine/threonine kinase 2)
- Foxf2 (forkhead box F2)
- Trp63 (transformation related protein 63)
- Dchs1 (dachsous cadherin related 1)
- Fuz (fuzzy planar cell polarity protein)
- Cplane1 (ciliogenesis and planar polarity effector 1)
- Grhl3 (grainyhead like transcription factor 3)
- Wdpcp (WD repeat containing planar cell polarity effector)
- Exoc5 (exocyst complex component 5)
- Ttc8 (tetratricopeptide repeat domain 8)
- Fzd6 (frizzled class receptor 6)
- Rpgrip1l (Rpgrip1-like)
- Pafah1b1 (platelet-activating factor acetylhydrolase, isoform 1b, subunit 1)
- Ift20 (intraflagellar transport 20)
- Fat4 (FAT atypical cadherin 4)
- Wdr1 (WD repeat domain 1)
- Wnt5a (WNT family member 5A)
- Intu (inturned planar cell polarity protein)
- Celsr1 (cadherin, EGF LAG seven-pass G-type receptor 1)
- Alms1 (ALMS1, centrosome and basal body associated)
- Fzd3 (frizzled class receptor 3)
- Erbb4 (erb-b2 receptor tyrosine kinase 4)
- Cthrc1 (collagen triple helix repeat containing 1)
- Astn2 (astrotactin 2)
- Vangl2 (VANGL planar cell polarity 2)
- Ptk7 (PTK7 protein tyrosine kinase 7)
